Compounds and their targets, DrugCentral
Organism: Trypanosoma brucei brucei (strain 927/4 GUTat10.1)

mequitazine: Trypanothione reductase (Q389T8; pIC50 4.27; enzyme)
